# ASCC3 (activating signal cointegrator 1 complex subunit 3)

Organism: Homo sapiens
Source: RegNetwork

Targets (3):
- ASCC1 (activating signal cointegrator 1 complex subunit 1)
- SKIL (SKI like proto-oncogene)
- TRIP4 (thyroid hormone receptor interactor 4)
